peptidyl-lysine hydroxylation to 5-hydroxy-L-lysine
Caenorhabditis elegans, Gene Ontology annotations

The hydroxylation of peptidyl-lysine to peptidyl-5-hydroxy-L-lysine.

Identifier: GO:0018395
Parent terms: is a peptidyl-lysine hydroxylation
Aspect: biological process
Evidence codes: ISS sequence or structural similarity

Genes annotated directly (1):
- psr-1 (Bifunctional arginine demethylase and lysyl-hydroxylase psr-1;JmjC domain-containing protein): involved in, ISS
